Organism: Drosophila melanogaster
Source: FlyBase phenotype annotations (phenotypic class, or the anatomical structure affected)

Genes whose perturbation gives this phenotype (4):
- insc (inscuteable): insc<P8> PMID:7615665
- drl (derailed): drl<R300> PMID:8787750; drl<R343> PMID:8787750
- ap (apterous): ap<hs.PB> PMID:1524829; ap<P44> PMID:1524829
- Dr (Drop): Dr<Δ68> PMID:9486795

Phenotype: muscle cell of abdominal 2 lateral transverse muscle 1
Any muscle cell (FBbt:00005074) that is part of some abdominal 2 lateral transverse muscle 1 (FBbt:00058537).
Identifier: FBbt:00000721
Synonyms: A2 LT1 cell
Parent terms: is a muscle cell of A1-7 lateral transverse muscle 1; is a abdominal 2 lateral transverse muscle cell; part of abdominal 2 lateral transverse muscle 1
